# PHF20 (PHD finger protein 20)

Organism: Homo sapiens
Source: TransmiR v3, ChIP-seq

Level 1: binding at a predicted promoter (119):
- hsa-mir-1302-3
- hsa-mir-7976
- hsa-mir-564
- hsa-mir-1271
- hsa-mir-4737
- hsa-mir-10395
- hsa-mir-548f-3
- hsa-mir-4660
- hsa-mir-21
- hsa-mir-1302-2
- hsa-mir-6724-1
- hsa-mir-1227
- hsa-mir-1184-1
- hsa-mir-3913-1
- hsa-mir-4795
- hsa-mir-4690
- hsa-mir-4665
- hsa-mir-8075
- hsa-mir-219a-1
- hsa-mir-658
- hsa-mir-1243
- hsa-mir-4745
- hsa-mir-6740
- hsa-mir-191
- hsa-mir-3180-4
- hsa-mir-3609
- hsa-mir-12122
- hsa-mir-12136
- hsa-mir-10396a
- hsa-mir-5703
- hsa-mir-6515
- hsa-mir-6724-4
- hsa-mir-25
- hsa-mir-16-2
- hsa-mir-4712
- hsa-mir-5004
- hsa-mir-3648-1
- hsa-mir-4441
- hsa-mir-3184
- hsa-mir-4667
- hsa-mir-3678
- hsa-mir-6753
- hsa-mir-6796
- hsa-mir-190a
- hsa-mir-7-3
- hsa-mir-3680-2
- hsa-mir-4522
- hsa-mir-4793
- hsa-mir-93
- hsa-mir-4485
- hsa-mir-5194
- hsa-mir-6842
- hsa-mir-1302-10
- hsa-mir-3928
- hsa-mir-340
- hsa-mir-6810
- hsa-mir-5692c-2
- hsa-mir-6789
- hsa-mir-339
- hsa-mir-6073
- hsa-mir-1234
- hsa-mir-6815
- hsa-mir-1180
- hsa-mir-626
- hsa-mir-3198-1
- hsa-mir-6859-2
- hsa-mir-4784
- hsa-mir-8089
- hsa-mir-24-1
- hsa-mir-1843
- hsa-mir-1301
- hsa-mir-106b
- hsa-mir-4755
- hsa-mir-10401
- hsa-mir-4728
- hsa-mir-15b
- hsa-mir-8082
- hsa-mir-6505
- hsa-mir-4638
- hsa-mir-3648-2
- hsa-mir-4678
- hsa-mir-146b
- hsa-mir-5584
- hsa-mir-10396b
- hsa-mir-10394
- hsa-mir-5047
- hsa-mir-8076
- hsa-mir-4746
- hsa-mir-4754
- hsa-mir-4440
- hsa-mir-4716
- hsa-mir-10397
- hsa-mir-4757
- hsa-mir-103a-1
- hsa-mir-23b
- hsa-mir-2467
- hsa-mir-3064
- hsa-mir-5696
- hsa-mir-3913-2
- hsa-mir-1538
- hsa-mir-12130
- hsa-mir-4520-2
- hsa-mir-12119
- hsa-mir-27b
- hsa-mir-6825
- hsa-mir-425
- hsa-mir-197
- hsa-mir-6724-2
- hsa-mir-3691
- hsa-mir-4508
- hsa-mir-6081
- hsa-mir-628
- hsa-mir-6755
- hsa-mir-6724-3
- hsa-mir-335
- hsa-mir-5787
- hsa-mir-651
- hsa-mir-7703
- hsa-mir-4751

Level 2: binding at a promoter supported by high-throughput data (273):
hsa-let-7a-1 hsa-let-7d hsa-let-7f-1 hsa-mir-103a-2 hsa-mir-1181 hsa-mir-1226 hsa-mir-1236 hsa-mir-1248 hsa-mir-1253 hsa-mir-1254-1 hsa-mir-1273c hsa-mir-1278 hsa-mir-1285-1 hsa-mir-1287 hsa-mir-1288 hsa-mir-1291 hsa-mir-1292 hsa-mir-1304 hsa-mir-1306 hsa-mir-1307 hsa-mir-1322 hsa-mir-140 hsa-mir-148b hsa-mir-1537 hsa-mir-1539
hsa-mir-1825 hsa-mir-186 hsa-mir-1908 hsa-mir-1909 hsa-mir-1914 hsa-mir-2277 hsa-mir-2278 hsa-mir-2909 hsa-mir-301a hsa-mir-3115 hsa-mir-3121 hsa-mir-3122 hsa-mir-3130-2 hsa-mir-3136 hsa-mir-3140 hsa-mir-3146 hsa-mir-3150a hsa-mir-3153 hsa-mir-3157 hsa-mir-3158-1 hsa-mir-3162 hsa-mir-3163 hsa-mir-3165 hsa-mir-3173 hsa-mir-3177
hsa-mir-3179-1 hsa-mir-3179-4 hsa-mir-3181 hsa-mir-3192 hsa-mir-3199-2 hsa-mir-320a hsa-mir-320b-2 hsa-mir-324 hsa-mir-3607 hsa-mir-361 hsa-mir-3610 hsa-mir-3611 hsa-mir-3614 hsa-mir-3618 hsa-mir-3651 hsa-mir-3653 hsa-mir-3654 hsa-mir-3655 hsa-mir-3656 hsa-mir-3662 hsa-mir-3677 hsa-mir-3680-1 hsa-mir-378j hsa-mir-3912 hsa-mir-3916
hsa-mir-3942 hsa-mir-3944 hsa-mir-423 hsa-mir-4263 hsa-mir-4295 hsa-mir-4315-1 hsa-mir-4315-2 hsa-mir-4326 hsa-mir-4434 hsa-mir-4435-1 hsa-mir-4438 hsa-mir-4444-1 hsa-mir-4448 hsa-mir-4453 hsa-mir-4467 hsa-mir-4470 hsa-mir-4498 hsa-mir-4503 hsa-mir-4504 hsa-mir-4511 hsa-mir-4512 hsa-mir-4515 hsa-mir-4517 hsa-mir-4523 hsa-mir-4534
hsa-mir-454 hsa-mir-4642 hsa-mir-4644 hsa-mir-4646 hsa-mir-4647 hsa-mir-4655 hsa-mir-4657 hsa-mir-4658 hsa-mir-4663 hsa-mir-4664 hsa-mir-4677 hsa-mir-4685 hsa-mir-4706 hsa-mir-4707 hsa-mir-4720 hsa-mir-4721 hsa-mir-4723 hsa-mir-4727 hsa-mir-4730 hsa-mir-4742 hsa-mir-4765 hsa-mir-4766 hsa-mir-4771-2 hsa-mir-4774 hsa-mir-4777
hsa-mir-4779 hsa-mir-4781 hsa-mir-4782 hsa-mir-4786 hsa-mir-484 hsa-mir-499a hsa-mir-5000 hsa-mir-5001 hsa-mir-5006 hsa-mir-5009 hsa-mir-5089 hsa-mir-5090 hsa-mir-5091 hsa-mir-5094 hsa-mir-5193 hsa-mir-544b hsa-mir-548a-3 hsa-mir-548ar hsa-mir-548aw hsa-mir-548e hsa-mir-548l hsa-mir-548o-2 hsa-mir-548u hsa-mir-550a-2 hsa-mir-553
hsa-mir-555 hsa-mir-558 hsa-mir-5582 hsa-mir-562 hsa-mir-5697 hsa-mir-580 hsa-mir-586 hsa-mir-588 hsa-mir-589 hsa-mir-591 hsa-mir-593 hsa-mir-597 hsa-mir-6070 hsa-mir-609 hsa-mir-611 hsa-mir-6125 hsa-mir-6133 hsa-mir-623 hsa-mir-624 hsa-mir-627 hsa-mir-630 hsa-mir-632 hsa-mir-636 hsa-mir-637 hsa-mir-640
hsa-mir-643 hsa-mir-644a hsa-mir-647 hsa-mir-6501 hsa-mir-6506 hsa-mir-6508 hsa-mir-6511b-2 hsa-mir-6512 hsa-mir-6514 hsa-mir-6516 hsa-mir-659 hsa-mir-664a hsa-mir-671 hsa-mir-6733 hsa-mir-6734 hsa-mir-6735 hsa-mir-6739 hsa-mir-6741 hsa-mir-6743 hsa-mir-6747 hsa-mir-6748 hsa-mir-6751 hsa-mir-6752 hsa-mir-6758 hsa-mir-6759
hsa-mir-6766 hsa-mir-6776 hsa-mir-6778 hsa-mir-6780b hsa-mir-6781 hsa-mir-6783 hsa-mir-6785 hsa-mir-6786 hsa-mir-6790 hsa-mir-6797 hsa-mir-6798 hsa-mir-6801 hsa-mir-6802 hsa-mir-6803 hsa-mir-6804 hsa-mir-6805 hsa-mir-6806 hsa-mir-6812 hsa-mir-6816 hsa-mir-6817 hsa-mir-6820 hsa-mir-6826 hsa-mir-6831 hsa-mir-6832 hsa-mir-6834
hsa-mir-6837 hsa-mir-6838 hsa-mir-6839 hsa-mir-6840 hsa-mir-6844 hsa-mir-6847 hsa-mir-6848 hsa-mir-6849 hsa-mir-6850 hsa-mir-6851 hsa-mir-6852 hsa-mir-6853 hsa-mir-6854 hsa-mir-6855 hsa-mir-6856 hsa-mir-6857 hsa-mir-6859-1 hsa-mir-6859-3 hsa-mir-6861 hsa-mir-6862-1 hsa-mir-6862-2 hsa-mir-6866 hsa-mir-6868 hsa-mir-6869 hsa-mir-6873
hsa-mir-6874 hsa-mir-6877 hsa-mir-6878 hsa-mir-6884 hsa-mir-6885 hsa-mir-6890 hsa-mir-7106 hsa-mir-7109 hsa-mir-7111 hsa-mir-7161 hsa-mir-761 hsa-mir-762 hsa-mir-769 hsa-mir-7851 hsa-mir-7974 hsa-mir-8077 hsa-mir-877 hsa-mir-922 hsa-mir-933 hsa-mir-937 hsa-mir-939 hsa-mir-940 hsa-mir-943
